Organism: Homo sapiens
Source: Probes & Drugs

Targets (6):
- KMT2A (lysine methyltransferase 2A): biochemical pActivity 4.95
- HPN (hepsin): biochemical pActivity 6.46
- FBXO3 (F-box protein 3): biochemical pActivity 4.7
- NPC1 (NPC intracellular cholesterol transporter 1): biochemical pActivity 5.55
- TGR: biochemical pActivity 4.7
- MEN1 (menin 1): biochemical pActivity 4.95

Compound: AC1LFXA6
